# Hermansky-Pudlak syndrome 1

Organism: Mus musculus
Source: Alliance of Genome Resources disease annotations
Evidence codes: IEA electronic annotation; TAS traceable author statement

A Hermansky-Pudlak syndrome that has material basis in homozygous or compound heterozygous mutation in the HPS1 gene on chromosome 10q24.

Associated genes (3):
- Hps1 (HPS1, biogenesis of lysosomal organelles complex 3 subunit 1): implicated via orthology, IEA based on HPS1 (Hsa) | implicated, TAS (Hps1<ep>) PMID:12445206; TAS (Hps1<ep>) PMID:6232310; TAS (Hps1<ep-7J>)
- Rab27a (RAB27A, member RAS oncogene family): implicated, TAS (Rab27a<ash>) PMID:12070017
- Ap3d1 (adaptor-related protein complex 3, delta 1 subunit): implicated, TAS (Ap3d1<mh-4J>)

Identifier: DOID:0060539
Synonyms: albinism with hemorrhagic diathesis and pigmented reticuloendothelial cells; delta storage pool disease; HPS1; HPS1-RELATED CONDITION
Parent terms: is a Hermansky-Pudlak syndrome; is a Albinism
